# RPL27A

Organism: Homo sapiens
Source: miEAA, NPInter precursor

microRNAs (2):
- hsa-mir-30c-1
- hsa-mir-99b
